# epidermal thickening

Organism: Homo sapiens
Source: Harmonizome dataset HPO Gene-Disease Associations
Set type: phenotype
Association: gene-phenotype associations by mapping disease genes to disease phenotypes
Measurement: association by data aggregation

Thickening of the epidermal layer of the skin. (Human Phenotype Ontology, HP_0011368)

Genes (283):
SNRPE LDB3 PEX2 ARSL PEX26 DMD COG6 ITGB4 DSG1 SDHD TTN ALOXE3 PROK2 GJB4 FGFR1 CRYAB HS6ST1 ALMS1 COL6A1 DUSP6 SLC27A4 TERT HSD11B1 MBTPS2 TRPV3
TAFAZZIN AAGAB COL7A1 RTEL1 SRD5A3 USB1 LIPA PTEN MAP2K2 SMARCAD1 TNNC1 KRT14 RBM20 SART3 ERF COL14A1 ACTC1 PIGA NHP2 PLN DSG2 HDAC6 ERCC2 CLEC7A WDR11
HESX1 NEXN TP63 CSRP3 KRT83 COL17A1 GMPPA PEX1 NAGA KRT16 PIK3CA LMNA CERS3 HLA-DRA COL6A2 PEX11B RNU4ATAC PRDM16 MT-TF ATP2A2 MT-ND5 CSTA LAMA4 LAMB3 WNT10A
RPL21 ATP2C1 IL17F DSP GATAD1 NIPAL4 NSMF PKP1 ATL3 FGFR2 CAV1 GJA1 AQP5 RIN2 ANOS1 NECTIN1 CAVIN1 MCOLN1 PEX12 TERC VIPAS39 SEMA3A LIPN KITLG TNNT2
PEX14 GJB2 ACTN2 KRT6B CIDEC NSDHL DST ELOVL4 RECQL4 PIGL KRT86 STS TINF2 MYH7 FKBP14 KRAS PEX10 STAT1 PNPLA1 KRT81 GJB3 VCL RAF1 KRT6C HRAS
BLM EXPH5 ALDH3A2 PROKR2 ABCC9 MYBPC3 MYPN SBDS SERPINB7 MVK FGF17 KRT6A SPINK5 COL6A3 WRN AKT1 APCDD1 IL1RN LAMC2 PLIN1 CDH3 KRT9 EBP PEX3 AKT2
TAT SAT1 TXNRD2 CARD9 SGCD ALOX12B GJB6 STIM1 SPRY4 INSR HPGD FLT4 GBA1 ZMPSTE24 PHYH LAMA3 KRT1 PEX16 MAP2K1 TGM1 NECTIN4 FGFR3 DSG4 RIT1 LIPH
SCN5A LEMD3 FLG NLRP3 KRT10 MT-CO1 ZNF750 PSEN1 MT-ND4 VPS33B SLURP1 AAAS CLDN1 MT-CO3 FOS IL36RN SLCO2A1 TYR PSAT1 BSCL2 COL4A5 MT-TS2 ENPP1 FEZF1 KRT2
IL17RD CUL4B PTCH1 FLRT3 ABHD5 KRT5 GTF2H5 TCAP MYH6 DSC2 SNAP29 PHGDH NRAS GLA FUCA1 SHOC2 PEX5 NOD2 MT-TQ LPAR6 PEX7 MT-ND6 TRAF3IP2 NOP10 FGF8
POMP PLEC MT-TS1 MT-CO2 DKC1 TPM1 BAG3 SUMF1 FHL2 ECM1 CTSC RSPO1 AIP PEX19 ST14 CYP4F22 LORICRIN AGPAT2 KISS1R ERCC3 PSEN2 TACR3 CARD14 SOX10 WRAP53
TMPO IKBKG DOLK MT-TW AP1S1 FKTN FERMT1 DES CTC1 SDHB NEU1 PEX6 ADAMTS2 IL17RA ABCA12 SDHA KLLN SDHC CHD7 MT-TL1 PEPD TNNI3 RHBDF2 MT-ND1 BRAF
PEX13 NLRP1 CHKB JUP PPARG MT-TH KRT17 PPP1R3A

Link: http://compbio.charite.de/hpoweb/showterm?id=HP:0011368
